Organism: Drosophila melanogaster
Source: FlyEnrichr library GO Biological Process GeneRIF
Set type: genes linked to the term through PubMed papers that mention both

Genes (15):
- AGO1 (Argonaute-1)
- CYLD (Cylindromatosis)
- hh (hedgehog)
- HmgD (High mobility group protein D)
- hpo (hippo)
- Hrs (Hepatocyte growth factor regulated tyrosine kinase substrate)
- LIMK1 (LIM domain kinase 1)
- Mef2 (Myocyte enhancer factor 2)
- Mkp3 (Mitogen-activated protein kinase phosphatase 3)
- Slbp (Stem-loop binding protein)
- slmb (supernumerary limbs)
- Smurf (SMAD specific E3 ubiquitin protein ligase)
- Tak1 (TGF-beta activated kinase 1)
- tay (tay bridge)
- tim (timeless)

Set: negative regulation of phosphorylation (GO:0042326)
